Organism: Mus musculus (genes given as human orthologs)
Source: Harmonizome dataset MPO Gene-Phenotype Associations
Set type: phenotype
Association: gene-phenotype associations from phenotyping studies of knockout mice
Measurement: association by various assays depending on phenotype

Genes (8):
CHP1, C1QA, PLA2G6, VPS54, KLK8, SNPH, SLC9A1, LDLR

Set: abnormal synaptic bouton morphology
any structural anomaly of the knoblike enlargements along the course of axons, or more commonly at the distal terminations of axons which are specialized for the release of neurotransmitters (Mammalian Phenotype Ontology, MP_0008571)
Link: http://www.informatics.jax.org/searches/Phat.cgi?id=MP:0008571
